molecular sequestering activity
Xenopus tropicalis, Gene Ontology annotations

Binding to a specific molecule to prevent it from interacting with other partners or to inhibit its localization to the area of the cell or complex where it is active.

Identifier: GO:0140313
Parent terms: is a molecular_function
Child terms with annotated genes: protein sequestering activity (8)
Aspect: molecular function
Evidence codes: IBA biological aspect of ancestor

Genes annotated directly (1):
- wdr44 (WD repeat domain 44): enables, IBA

Further genes annotated to more specific terms (8):
bcl3, dzip1, tmsb4x, frmd6, nfkbia, ywhaz, nfkbie, impact
